phosphoenolpyruvate carboxykinase (ATP) activity
Candidozyma auris, Gene Ontology annotations

Catalysis of the reaction: ATP + oxaloacetate = ADP + CO2 + H+ + phosphoenolpyruvate.

Identifier: GO:0004612
Parent terms: is a phosphoenolpyruvate carboxykinase activity
Aspect: molecular function
Evidence codes: IEA electronic annotation

Genes annotated directly (1):
- CJI97_002722: enables, IEA
